Organism: Homo sapiens
Source: miEAA, NPInter mature

microRNAs (4):
hsa-miR-186-3p, hsa-miR-365a-3p, hsa-miR-365b-3p, hsa-miR-532-3p

microRNA set: RP11-235E17.5
